# mitochondrial proton-transporting ATP synthase complex assembly

Organism: Candidozyma auris
Source: Gene Ontology annotations
Aspect: biological process
Evidence codes: IEA electronic annotation

The aggregation, arrangement and bonding together of a proton-transporting ATP synthase in the mitochondrial inner membrane.

Genes annotated directly (1):
- CJI97_000111: acts upstream of or within, IEA

Identifier: GO:0033615
Parent terms: is a mitochondrial respiratory chain complex assembly; is a proton-transporting ATP synthase complex assembly
